Organism: Homo sapiens
Source: DisGeNET, all sources
Class: Neoplastic Process

Score below 0.1, mostly text-mined (8):
KLK3, BMP6, CD44, KLK2, NME1, NME2, CBX3, NME1-NME2

Disease: Localized Carcinoma
UMLS: C1334407
